Phenotype: anterior dorsal histoblast nest abdominal 3
Species: Drosophila melanogaster
Database: FlyBase phenotype annotations (phenotypic class, or the anatomical structure affected)
Description: Bilaterally-paired histoblast nest found in the epidermis of abdominal segment 3. This nest is found in an anterior dorsal position and contains approximately 15 cells.
Identifier: FBbt:00001798
Parent terms: is a anterior dorsal histoblast nest abdominal; part of larval abdominal segment 3

Genes whose perturbation gives this phenotype (1):
- Egfr (Epidermal growth factor receptor): Egfr<f7> PMID:28306127; Egfr<top-CA> PMID:28306127
